Organism: Drosophila melanogaster
Source: FlyBase gene groups

5'-3' rna exonucleases (5-3-XRNASE) (4):
- Cpsf73 (Cleavage and polyadenylation specificity factor 73)
- pcm (pacman)
- Rai1 (Rat1 Interacting Protein 1)
- Rat1 (Rat1 5'-3' exoribonuclease)

3'-5' rna exonucleases (3-5-XRNASE) (17):
CG10214, CG11980, CG16790, CG31759, cu, Dis3, Dis3l2, Exd2, Nbr, PAN2, PNPase, PolrMT, Pop2, Rexo5, Rrp6, Snp, twin

Gene group: Rna exonucleases (XRNASE)
Identifier: FBgg0001476
Parent terms: subgroup of Rna nucleases (RNASE)
Child terms with annotated genes: 5'-3' rna exonucleases (5-3-XRNASE) (4); 3'-5' rna exonucleases (3-5-XRNASE) (17)
